# C-X-C chemokine receptor activity

Organism: Gallus gallus
Source: Gene Ontology annotations
Aspect: molecular function
Evidence codes: IEA electronic annotation

Combining with a C-X-C chemokine and transmitting the signal from one side of the membrane to the other to initiate a change in cell activity. A C-X-C chemokine has a single amino acid between the first two cysteines of the characteristic four cysteine motif.

Genes annotated directly: enables, IEA (4):
- ACKR3 (atypical chemokine receptor 3)
- CXCR4 (C-X-C motif chemokine receptor 4)
- CXCR5 (C-X-C motif chemokine receptor 5)
- CXCRL (C-X-C motif chemokine receptor-like)

Identifier: GO:0016494
Parent terms: is a chemokine receptor activity
Child terms with annotated genes: C-X-C motif chemokine 12 receptor activity (1)
